TCOF1
Homo sapiens, Harmonizome dataset Pathway Commons Protein-Protein Interactions

Treacher Collins-Franceschetti syndrome 1. This gene encodes a nucleolar protein with a LIS1 homology domain. The protein is involved in ribosomal DNA gene transcription through its interaction with upstream binding factor (UBF). Mutations in this gene have been associated with Treacher Collins syndrome, a disorder which includes abnormal craniofacial development. Multiple transcript variants encoding different isoforms have been found for this gene. [provided by RefSeq, Sep 2008] (NCBI Entrez Gene Database, 6949)

Link: http://www.ncbi.nlm.nih.gov/gene/6949
Set type: interacting protein
Association: protein-protein associations from low-throughput or high-throughput protein-protein interaction data
Measurement: association by data aggregation

Genes (942):
A2ML1, AASDHPPT, ACACA, ACAD11, ACIN1, ACTA1, ACTB, ACTBL2, ACTC1, ACTG2, ACTN1, ACTN3, ACTR2, ACTR3, AFDN, AFF4, AFG3L2, AGL, AHCTF1, AHCYL1, AHCYL2, AHNAK, AIFM1, AKAP11, AKAP8,
AKAP9, ALKBH2, ALKBH7, ALYREF, ANAPC1, ANAPC2, ANAPC5, ANKFY1, ANKRD17, ANXA2, AP2A1, AP2A2, AP2B1, AP2M1, AP3B2, AP3D1, AP3M1, APLP1, ARHGAP17, ARHGAP21, ARHGAP32, ARHGEF10, ARHGEF11, ARHGEF12, ARHGEF6,
ARK2N, ARPC2, ARPC5, ARPC5L, ARR3, ARRB1, ARRB2, ARSB, ASB2, ATAD3A, ATG12, ATG14, ATG16L1, ATG2A, ATG5, ATG7, ATP5F1A, ATP5F1B, ATP9A, ATR, AUTS2, AZGP1, BACH2, BAG2, BCAS2,
BCLAF1, BCR, BECN1, BICD1, BOLA2, BOP1, BRD2, BRD8, BRI3BP, BSN, C11orf58, C1QBP, CALD1, CALM1, CAMK2D, CAND1, CAPN1, CAPRIN1, CAPZA1, CAPZA2, CAPZB, CCAR1, CCDC106, CCDC59, CCDC85B,
CCDC85C, CCNA2, CCNB1, CCNB2, CCNC, CCND1, CCNE1, CCNE2, CCNJ, CCNL1, CCNL2, CCT6A, CDC16, CDC20, CDC23, CDC5L, CDK1, CDK11A, CDK11B, CDK13, CDK19, CDK2, CDK3, CDK4, CDK7,
CDK8, CDKN1A, CDKN1B, CDKN1C, CDT1, CENPF, CETN2, CFL1, CGN, CHD4, CHD9, CHEK1, CHM, CHUK, CKAP4, CKS1B, CKS2, CLASP2, CLCF1, CLIC1, CLNS1A, CLTA, CLTB, CLTC, CMSS1,
CNGA3, CNN1, CNN3, COIL, COPB2, COPG2, COPRS, CPA1, CPNE1, CPNE8, CPSF6, CPT1A, CREBBP, CRTAP, CSN2, CSNK1A1L, CSNK2A1, CSNK2A2, CSNK2B, CSTA, CTNNA1, CTNNB1, CTNND1, CTPS1, CTSD,
CTTN, CUL4B, CUL5, CWC15, CWC27, DBN1, DCAF7, DCD, DDB1, DDX1, DDX17, DDX18, DDX20, DDX21, DDX23, DDX24, DDX27, DDX31, DDX39A, DDX39B, DDX3X, DDX41, DDX5, DDX50, DDX52,
DDX54, DECR1, DEK, DEPDC7, DGKE, DGKG, DGKH, DGKZ, DHRS2, DHX15, DHX30, DHX9, DKC1, DLGAP4, DMD, DMWD, DNAH2, DNAH3, DNAJA1, DNAJB11, DNAJC9, DNALI1, DNM1, DNM2, DNTTIP1,
DPY30, DVL1, DVL2, DVL3, DYNC1H1, ECT2, EDC4, EED, EEF1A1, EEF1A2, EEF2, EFCAB14, EFTUD2, EIF2AK4, EIF3A, EIF3B, EIF3H, EIF3I, EIF3J, EIF4A1, EIF4B, EIF4G1, EIF4G3, EIF5B, ELAVL1,
ELL2, EP300, EP400, EPB41L3, EPB41L5, ERH, ESR1, ESR2, EWSR1, FAM120A, FARSB, FASN, FBL, FBRS, FBRSL1, FIP1L1, FLG, FLNA, FLNB, FLNC, FMR1, FTO, FTSJ3, FUS, G3BP1,
G3BP2, GAPDH, GCN1, GFAP, GFM1, GFM2, GGCT, GIGYF1, GLYR1, GMNN, GNB1, GNB2, GNB3, GNB4, GNL2, GNL3, GNPAT, GOLGA2, GOLGA3, GOLGA4, GPATCH2, GPATCH4, GPC4, GPHN, GPN1,
GPN3, GRK5, GSN, GSPT1, GTF3C1, GTF3C4, GTF3C5, GTPBP4, GYS1, H1-1, H1-10, H1-2, H2AC13, H2AC21, H2AX, H2BC17, H3-3A, H4C6, HACD3, HADHA, HADHB, HAGHL, HCFC1, HCFC2, HDAC1,
HDAC2, HDAC6, HDLBP, HEATR4, HIRIP3, HNF4A, HNRNPA0, HNRNPA1, HNRNPA1L2, HNRNPA2B1, HNRNPA3, HNRNPAB, HNRNPC, HNRNPD, HNRNPF, HNRNPH1, HNRNPH2, HNRNPK, HNRNPL, HNRNPM, HNRNPR, HNRNPU, HNRNPUL1, HOXB9, HOXC9,
HP1BP3, HPDL, HR, HSD17B12, HSP90AA1, HSP90AB1, HSPA1B, HSPA1L, HSPA5, HSPA6, HSPA7, HSPA8, HSPA9, HSPD1, HTATSF1, ICAM1, IGF2BP1, IGF2BP2, IGSF8, ILF2, ILF3, IMMT, INA, INTS1, IPO4,
IQGAP1, IWS1, JUP, KATNAL2, KCMF1, KCNAB1, KCTD3, KDM4A, KHDRBS1, KIF26A, KIF2C, KIF3A, KMT2A, KPNA2, KPNB1, KRI1, KRR1, KTN1, LACTB, LAD1, LARP1, LARP4, LARP7, LAS1L, LBR,
LEO1, LGR4, LIMA1, LIN28A, LMNA, LONP1, LRP11, LRP1B, LRP4, LRRC1, LRRC59, LUC7L3, LUZP2, LYAR, MAP1B, MAP3K1, MAP3K14, MAP3K7, MAPK1, MAPK15, MCM3, MED1, MED10, MED11, MED12,
MED13, MED13L, MED14, MED15, MED16, MED17, MED18, MED19, MED20, MED21, MED22, MED23, MED24, MED25, MED26, MED27, MED28, MED29, MED30, MED31, MED4, MED6, MED7, MED8, MED9,
MEPCE, MICU1, MIDEAS, MKI67, MNAT1, MOB1A, MPRIP, MRPL15, MRPL23, MRPL40, MRPL41, MRPL44, MRPL45, MRPL53, MRPL58, MRPL9, MRPS11, MRPS15, MRPS16, MRPS2, MRPS21, MRPS22, MRPS27, MRPS31, MRPS5,
MRPS9, MTA2, MTDH, MYBBP1A, MYCBP2, MYH1, MYH10, MYH14, MYH9, MYL12B, MYL6, MYLK2, MYO1B, MYO1C, MYO3B, MYO6, MYOCD, NAA10, NAF1, NAP1L1, NAT10, NBPF8, NCBP1, NCOA3, NDUFS1,
NDUFV1, NELFE, NHP2, NKAP, NKAPD1, NKTR, NOC4L, NOL8, NOLC1, NONO, NOP10, NOP2, NOP56, NOP58, NPM1, NPTX1, NRBF2, NRDC, NRIP1, NRP1, NSF, NSUN2, NUCLEOLIN, NUMA1, NUP153,
NUP188, NUP205, NUP93, OXCT1, P3H1, P4HB, PABIR2, PABPC1, PABPC1L, PABPC3, PABPC4, PABPC5, PAK5, PAN2, PARD3, PARK7, PARP1, PBRM1, PCBP1, PCGF3, PCGF5, PCNA, PDCD2L, PDE4D, PELP1,
PES1, PEX5, PFKFB3, PGAM2, PGAM5, PHKA2, PHLPP1, PHLPP2, PIAS1, PIK3C2A, PIK3C3, PIK3R2, PIK3R4, PIN1, PIP4K2A, PIP4K2B, PIP4K2C, PKM, PKP3, PLA1A, PLRG1, PLS3, PNKP, PNN, POLR1A,
POLR1B, POLR1C, POLR1E, POLR1F, POLR1G, POLR2A, POLR2B, POLR2C, POLR2D, POLR2E, POLR2F, POLR2G, POLR2H, POLR2I, POLR2J, POLR2L, POP1, POTEKP, PPIA, PPIB, PPIG, PPM1A, PPM1B, PPM1G, PPP1CA,
PPP1CB, PPP1CC, PPP1R12A, PPP1R13B, PPP1R9A, PPP1R9B, PPP2R1A, PPP2R2C, PPP2R2D, PPT1, PRDX3, PRDX4, PREPL, PRICKLE3, PRKDC, PRKRA, PRMT1, PRMT5, PROSER2, PRP4K, PRPF19, PRPF31, PRPF8, PRPH, PRRC2C,
PSIP1, PSMD1, PSME3, PSME3IP1, PTBP1, PTCD3, PTCH2, PTOV1, RAB11FIP5, RAB1A, RACK1, RAD51AP1, RAD54L2, RALY, RANBP9, RANGAP1, RASSF7, RASSF9, RBBP4, RBBP7, RBL1, RBL2, RBM10, RBM14, RBM25,
RBM28, RBM39, RBM43, RBM47, RBMX, RBMXL2, RGS3, RING1, RMDN3, RNF111, RNF138, RNF2, RNH1, RNPS1, ROCK1, RPA1, RPA2, RPA3, RPAP2, RPF2, RPL10, RPL10A, RPL11, RPL12, RPL13,
RPL13A, RPL13AP3, RPL14, RPL15, RPL17, RPL18, RPL18A, RPL19, RPL21, RPL22, RPL23, RPL23A, RPL24, RPL26, RPL27A, RPL28, RPL29, RPL3, RPL30, RPL31, RPL32, RPL35, RPL35A, RPL36, RPL36A,
RPL36AL, RPL37A, RPL3L, RPL4, RPL5, RPL6, RPL7, RPL7A, RPL8, RPLP0, RPLP1, RPLP2, RPN1, RPN2, RPS11, RPS12, RPS13, RPS14, RPS15A, RPS16, RPS17, RPS18, RPS19, RPS2, RPS20,
RPS23, RPS24, RPS25, RPS26, RPS27L, RPS3, RPS3A, RPS4X, RPS4Y1, RPS6, RPS7, RPS8, RPS9, RPSA, RRBP1, RRP12, RRP1B, RSL1D1, RTCB, RUBCN, RUBCNL, RUVBL1, RUVBL2, RYBP, S100A16,
S100A7, S100A9, SAG, SAP18, SAP30BP, SAPCD2, SARS2, SART1, SCN1A, SCRIB, SCYL2, SDAD1, SDC2, SDC3, SDE2, SDHA, SEC22B, SEH1L, SEPTIN11, SERBP1, SERPINB3, SERPINB4, SET, SF3A1, SF3B1,
SF3B2, SF3B3, SFPQ, SH3GLB1, SH3GLB2, SHOC2, SHQ1, SIN3A, SIPA1L2, SIRT7, SIX4, SKP2, SLC25A5, SLC27A4, SLC5A3, SLC7A6, SLX1B, SLX4, SMARCA5, SMARCC2, SMC1A, SMC4, SMN2, SMTN, SND1,
SNRNP200, SNRPA1, SNRPD1, SNRPD2, SPIN1, SPIN3, SPINDOC, SPRR1B, SPRR2E, SPTAN1, SPTBN1, SQSTM1, SRP72, SRPK1, SRPK2, SRRM1, SRRM2, SRSF1, SRSF10, SRSF2, SRSF3, SRSF5, SRSF6, SRSF7, SSR1,
STAT1, STAU1, STK11, STK38, STK38L, STXBP5, SUMO1, SUMO2, SUPT16H, SUPT6H, SYNGAP1, TAB1, TAF15, TARBP1, TARBP2, TARDBP, TBC1D4, TBL2, TECPR1, TERF2, TEX10, TF, TFRC, THOC6, THRAP3,
TK1, TM9SF1, TMEM109, TMOD3, TMPO, TOGARAM1, TOP1, TOP2A, TOP2B, TP53, TP53BP2, TPM4, TRIM24, TRIM28, TRIP12, TRMT11, TRPV4, TTC4, TTLL12, TTN, TUBA1A, TUBA1C, TUBA3C, TUBA4A, TUBA8,
TUBB, TUBB2A, TUBB3, TUBB4A, TUBB4B, U2AF2, U2SURP, UBA5, UBA52, UBAP2L, UBB, UBC, UBE2O, UBR5, UBTF, UNC45A, UPF1, USP1, USP10, USP12, USP24, USP44, UTP3, UVRAG, VANGL1,
VCP, VIM, VPS35, WDR18, WDR20, WDR26, WDR36, WDR48, WDR5, WDR62, WDR70, WDR77, WDR82, WEE1, WIPI1, WRN, XRCC5, XRCC6, YAF2, YBX1, YBX3, YES1, YLPM1, YTHDF2, YWHAB,
YWHAE, YWHAG, YWHAH, YWHAQ, YWHAZ, ZBTB2, ZBTB33, ZBTB9, ZC3H18, ZCCHC10, ZNF281, ZNF282, ZNF639, ZNF687, ZNRD2, ZRANB2, ZYX
